hsa-miR-2467-3p
Homo sapiens, Harmonizome dataset TargetScan Predicted Conserved microRNA Targets

Link: http://www.targetscan.org/cgi-bin/targetscan/vert_70/targetscan.cgi?mirg=hsa-miR-2467-3p
Set type: microRNA
Association: target gene-microRNA associations predicted using conserved miRNA seed sequences
Measurement: association by computational motif search

Genes (435):
ASCL1, SLC2A4, BAMBI, VOPP1, FAM168B, MYH10, ARL8B, GEMIN5, ARL3, CAMK2N1, ETF1, WNT1, NID2, USP21, ARK2N, TOMM22, BTN2A2, SLC41A1, ALPL, DFFA, MMP16, TMEM119, PNKD, CCDC6, KLF12,
PTMS, PLPPR4, MAP1LC3A, LAYN, FGF5, UBQLN4, MORF4L2, KIAA1549L, NRBP1, TJP1, ARFGAP2, ATXN7L3, UBXN7, KANSL1, PCSK7, MASP1, ADAM11, HABP2, ERBB4, NCS1, PPIL2, RCAN2, GSK3B, POP4, DLG4,
ACHE, HSD11B2, ALPK3, DACT3, ISX, USB1, MAP4K2, CD164L2, ADAM33, CCDC134, HNRNPK, DMBX1, CALCR, BAP1, TNPO1, UQCR10, LRP8, NEDD4L, PPIE, ZMAT3, SDHD, MYO5A, CYP8B1, CDK14, HIF1AN,
USP37, POP1, ZFR, TIGAR, NRG2, KCNH3, USP24, KCNQ4, C8orf58, TSC22D2, PEF1, MOB3B, ZC3H6, UBA5, ZC4H2, BRPF1, FMR1, DCANP1, TPCN1, ANKRD54, KIAA0930, GABBR2, VXN, TLDC2, APH1A,
TRAF1, ZFYVE28, ZKSCAN2, LELP1, NIPA1, MTMR3, MARK4, TMEM53, EFCAB12, SYT11, C5orf24, ZNF362, GNAZ, DHRS4, FLT1, ARID1B, DHRS4L1, DCAF5, LSM11, DPF1, ADCYAP1R1, SEC31B, LSM12, KIF21B, STMN4,
DYNC1LI1, DENND2B, AAK1, DHRS4L2, RHBDL3, POU2F2, KCNAB2, CPEB4, PHC2, MTMR9, RSKR, KSR2, AKAP13, KDM7A, ARHGEF40, SKI, CORO2A, DCAF10, TBKBP1, ARHGEF4, TCOF1, CERS2, AMOTL2, NPAS3, CTDSPL,
DENND3, KDM4B, PHC3, NCKAP5L, GALNT16, SYP, TEF, TOR1B, IRF5, CX3CL1, NRG1, TRIM41, KPNA6, HCN3, ABHD12, ATP1B3, ILDR2, COQ8B, KPRP, YES1, CTIF, PRRT2, SOX10, KCNIP1, LENG8,
ARHGAP32, GNL1, TCF7L1, DOK6, TBX5, SKAP2, SCRT1, ECE2, HMOX2, TXNDC5, LTBP1, FGL2, RNF14, SRRM4, KY, SPIN1, PDP2, NECTIN4, PDAP1, KCNE5, COPS3, BCAM, FOXP2, GIGYF2, FAM216B,
ITFG2, CRB3, SYK, SLC12A6, CBL, UPF1, CTNND1, FKBP10, AREL1, SCAMP3, HPCAL4, SYNGAP1, MRPS26, RGL1, HM13, GPHA2, EDC3, SMARCC2, LUZP1, CPLX2, ARHGEF9, PPM1E, CAPRIN1, ANKRD45, WNT3A,
ZNF740, TNF, STYX, EOMES, EEF1AKMT3, DCAF7, RUFY3, KMT5A, GAS1, TACC1, GFI1B, SMNDC1, SERPINF2, CIC, COL4A4, ENTREP3, WASF2, LPCAT3, AHCY, DYRK1A, GRIPAP1, RAB1A, PGD, H3-3B, ONECUT2,
TMEM121B, ITIH5, PHLPP2, BTG1, THRA, NABP2, GPD1, RTL10, GAB2, FBXL8, PCSK6, ATP1B2, CPSF7, CORO6, ZFAND5, STIM2, FIGNL2, IPO9, ZNF652, UQCRQ, ZDHHC5, CBX1, DSG1, HDAC11, FOXO3,
SLC1A3, KATNB1, DHDDS, RPL13A, TAL1, MGLL, PSKH1, OSBPL7, SRPRB, C3orf62, NICN1, TAOK1, RALGPS1, GRIN3A, CCDC47, TP53I13, SCNN1A, VASH2, TTBK1, SLC16A6, CBFA2T3, DCAF11, KCNC4, EFTUD2, PLAU,
GRIN1, DPF2, MKS1, SBNO1, ZDHHC18, N4BP1, NCOA1, PELI3, TNS1, PRRC2C, NHERF2, FGFR1, SYN2, CACNB1, VASP, OTUB1, LGI4, STK40, PTPRS, KLHL18, MDGA2, PICALM, DENND11, PDGFRB, CLEC16A,
CALM3, SUPT16H, HNRNPA2B1, SIRAL1, CBFA2T2, LPP, LARP1, IRF1, MAPT, NECTIN1, TP53INP1, MYOM3, CALN1, GPAT4, C10orf55, SMG1, LAT, TTL, NCDN, CD59, PACS1, SGPL1, SMG5, OTOF, PRMT2,
SZT2, BRD2, CDIP1, ZNF213, ADAMTS4, DDHD1, TNRC6B, GPRIN3, UBTF, EGLN1, FAM43B, RNF4, SMPD3, DDX3X, MTUS2, CABP7, PLEC, PI4K2A, QKI, UBN1, SCUBE3, RIC8B, KCMF1, MEF2D, ANKRD13C,
RUBCN, RREB1, EEIG1, ZNRF3, KPNA4, NUMBL, ASPNAT, GNS, E2F3, HAP1, BEND4, ATP2B2, UTP25, CTDSP2, NFASC, VSTM2L, ZBTB8A, MARK2, MAPKBP1, ZNF704, HYCC2, WIPI2, IKZF2, DGKB, CMIP,
SMIM12, UMPS, FOXN3, CDH6, RAB3GAP2, CYTH4, CBX5, XYLT1, RIMS3, NFIX, ZNRF1, BTRC, NPTX1, NFIA, ZNF618, FMNL3, IGF2BP1, RASD2, SEPTIN11, ELFN2, PTGIS, MAVS, CLMN, STK35, LNPK,
GDF11, NEURL1B, TANC2, RAPH1, SCN2B, MIEF1, IGFBP5, SLC39A9, SPOCK2, CNP
